ALLSIL HAEMATOPOIETIC AND LYMPHOID TISSUE
Homo sapiens, Enrichr library Cancer Cell Line Encyclopedia

Set type: genes highly expressed in a cancer cell line relative to other lines
Resource: https://portals.broadinstitute.org/ccle/home

Genes (228):
LIMS2, GNGT2, LOC100506776, MYT1L, MROH8, SAMSN1, LOC386597, GIMAP6, LOC100131655, ABI3, CD96, SEMA4D, TRAF3IP3, PTP4A2, SLIT1, FLT3LG, FYB1, HAR1A, SOBP, CD28, MAL, LOC100507600, NOSIP, TLX1, STARD9,
CD7, TRAV30, LOC100287015, CCR8, LOC100128361, LOC79015, ADAMTS17, ALYREF, CEP57L1, LDLRAD4, TFDP2, CISH, TRDC, CEACAM21, FLT4, CD247, PRMT7, TTC16, CSMD1, NDST3, NUDT9P1, RHOXF1, EPHB6, IL18BP, VSX1,
PVRIG, ITGAL, NOTCH1, TESPA1, USP44, PTGDR2, CXCR6, LOC728743, PTGER4, TMEM217, LOC389043, SCGB3A1, TBCD, NKD2, XK, PGGHG, LAX1, ZNF660, JRK, SVOPL, FOXD2-AS1, AFF1, PTGER2, FAM124B, TRBV7-3,
WT1-AS, ARHGAP19-SLIT1, CLDND2, CD1E, CFTR, UBASH3A, RAB37, NCALD, ICOS, CD2, DISP3, SH2D1A, PAFAH2, CD6, ERN1, MGC16142, LOC284551, ATP6AP1L, GBP4, LOC100507266, SP140, TRAV22, ZNF718, PDE6G, BRIP1,
SEPTIN1, TRAT1, PIK3R5, SEC31B, TBC1D10C, ADGRF3, LINC01550, CD1A, DTX1, CD3E, GPR174, LCK, LINC02878, LZTS1, LINC00852, SNTG2, DBH-AS1, LOC100506051, NCR3, LOC100506425, DDX5, TNF, FAM76A, TRBV7-8, ZNF577,
MIR646HG, PABPC4L, CELF6, IKZF2, SPOCK2, LST1, GIMAP7, SELL, LOC100506504, C8orf44, LOC641518, KCNJ11, CD3D, SMIM24, ZNF445, BCL11B, TMEM131L, CEP85L, TCF7, TSHR, EOMES, ABCC8, CCR4, GRAP2, SHQ1,
CUL9, CD8A, USP49, ZAP70, DNTT, SOCS1, ZNF763, ITK, SARDH, ATP8A2, SH3TC1, CAPS2, TREML2, RGL4, TNRC6C, TEX19, CD4, CMAHP, SMPD3, C6orf147, NRF1, LAT, ATP2A1, LOC728084, GAB2,
THEMIS, PKD2L2, ZDHHC15, CD244, PRDM16, NKG7, CD1B, ZNF646, ZNF549, EPHB1, LEF1, OGN, CXorf65, ZNF792, BAALC-AS2, LOC100507322, SLA2, PITPNM2, L1TD1, LOC100129858, GIMAP1, LOC100506070, H1-5, TRAF3IP2-AS1, S1PR4,
MYO18B, LEO1, FGD3, LCT, HIVEP3, BCORP1, CARINH, IFNL1, RETN, AIF1, DAB1, ENPEP, CCR7, OSM, LOC100507111, C21orf58, MTF2, PECAM1, CD3G, GVINP1, EWSR1, LAIR1, GNRH1, CASC15, GRK3,
TBC1D22B, CD5, LTB
